Organism: Sus scrofa
Source: Gene Ontology annotations
Aspect: molecular function
Evidence codes: IEA electronic annotation

Genes annotated directly (1):
- PADI4: enables, IEA

GO term: histone H3R17 arginine deiminase activity
Catalysis of the reaction: H2O + histone H3 L-arginyl (position 17)= histone H3 L-citrullyl (position 17) + NH4+, resulting in histone H3 citrullination at position 17.
Identifier: GO:0140797
Synonyms: H3-R17 citrullination; histone H3-R17 arginine deiminase activity; histone-arginine deiminase activity (H3-R17 specific)
Parent terms: is a histone H3 arginine deiminase activity
